# ACETOHEXAMIDE

Organism: Homo sapiens
Source: Probes & Drugs

Targets (10):
- ABCC8 (ATP binding cassette subfamily C member 8): blocker; drug target
- ALDH1A1 (aldehyde dehydrogenase 1 family member A1): biochemical pActivity 4.4
- AMPC: biochemical pActivity 4.95
- BLM (BLM RecQ like helicase): biochemical pActivity 8.55
- CHRM1 (cholinergic receptor muscarinic 1): biochemical pActivity 4.85
- KCNJ1 (potassium inwardly rectifying channel subfamily J member 1): inhibitor
- KCNJ11 (potassium inwardly rectifying channel subfamily J member 11): blocker; drug target
- LMNA (lamin A/C): biochemical pActivity 4.85
- THRB (thyroid hormone receptor beta): biochemical pActivity 8.6
- TSHR (thyroid stimulating hormone receptor): biochemical pActivity 8.2
